Organism: Homo sapiens
Source: Enrichr library Rare Diseases AutoRIF Gene Lists
Set type: genes associated with a disease
Resource: https://amp.pharm.mssm.edu/geneshot/

Genes (209):
REN, IL5RA, GPT, MTHFR, CTNS, CCL22, EED, GDNF, ACR, CASP2, VIM, HLA-DRB3, GHRL, CCL17, BCR, C5AR1, NODAL, SELE, C5, CD63, TLR4, SLA, PTPN22, IL5, GBA1,
PAM, FCGR3B, IL10, CD80, CXCR3, CHIA, CYP3A4, PYCARD, BNIPL, ICAM1, FAS, ABL1, PALM, CRP, MBP, UCP2, CD34, HLA-A, ITGB2, ASL, REL, FES, ADAMTS13, CXCL13, FGF2,
TSLP, CCL11, CD44, IL17A, EMB, MALL, BAD, IL4, FIP1L1, POLE, CD19, RNASE3, MMP1, CD22, PDGFRA, STAT6, GATA3, ERG, COIL, CYP2C9, LAMP1, CCL26, SSRP1, RET, UBC,
IL17RB, CCL24, SCD, CD226, BID, RXRB, ALOX5, STAT5A, CTLA4, ITCH, POLI, CYP3A5, EPCAM, FGFR1, PAH, DDR1, LAMP2, MARS1, INHA, PTS, MOK, CNTF, ANG, CCS, RING1,
IL6, AHR, CD40, CA2, BCL2L13, MPO, TNC, CSF3R, AUH, SIGLEC8, GPI, BPI, EGFR, EPO, AGA, RHO, HLA-B, TNFSF13B, HLA-DRB4, JUNB, CD28, CCR5, CD27, PDCD1, MMP2,
FOXP3, MARCO, PRTN3, VIP, CD86, IDE, CIC, KLRK1, TTPA, AIP, CD69, IER3, FGR, NOS3, IL13, LEPR, CCR3, CASP8, GCA, PDGFRB, MADCAM1, MSN, CAD, ACE, SERPINA1,
TNFRSF10C, MIA, CRADD, PTX3, CEL, MMP9, CD4, PLAUR, STAT3, TMPRSS3, LTA, CASP3, IL25, CD14, HLA-C, C3, CD177, GAN, MAL, CD68, HLA-DQB1, IKBKB, NGF, GHSR, CSK,
BCAP31, TLE5, GAL, DBT, SP1, DR1, CCR4, GRN, ADA, IL17C, CFP, TLR2, INA, IL21, LARS1, TNF, UCHL1, MAPT, LEP, HLA-DRB1, C2, SRI, CD83, FH, GFRA1,
KIN, PREP, FASLG, CTSG, FAH, HLA-DPB1, IKBKE, HP, HMGB1

Gene set: Allergic angiitis
